Organism: Homo sapiens
Source: miEAA, GO Annotations indirect mature

microRNAs (393):
hsa-miR-4692, hsa-miR-6893-5p, hsa-miR-6731-5p, hsa-miR-1-3p, hsa-miR-17-3p, hsa-miR-454-3p, hsa-miR-483-3p, hsa-miR-6894-5p, hsa-miR-149-3p, hsa-miR-516b-5p, hsa-miR-93-3p, hsa-miR-744-5p, hsa-miR-4476, hsa-miR-125b-5p, hsa-miR-375-3p, hsa-miR-3609, hsa-miR-622, hsa-miR-1299, hsa-miR-651-3p, hsa-miR-301a-3p, hsa-miR-1305, hsa-miR-221-3p, hsa-miR-548f-5p, hsa-miR-507, hsa-miR-5700,
hsa-miR-762, hsa-miR-3692-5p, hsa-miR-34c-5p, hsa-miR-155-5p, hsa-miR-539-5p, hsa-miR-216b-5p, hsa-miR-557, hsa-miR-367-3p, hsa-miR-513a-5p, hsa-miR-4481, hsa-miR-4778-5p, hsa-miR-6511a-5p, hsa-miR-410-3p, hsa-miR-1249-5p, hsa-miR-605-3p, hsa-miR-23b-3p, hsa-miR-491-5p, hsa-miR-1244, hsa-miR-3125, hsa-miR-8067, hsa-miR-4683, hsa-miR-4747-5p, hsa-miR-7515, hsa-miR-6764-5p, hsa-miR-4714-5p,
hsa-miR-27b-3p, hsa-miR-4725-3p, hsa-miR-185-3p, hsa-miR-6508-5p, hsa-miR-6885-5p, hsa-miR-519d-3p, hsa-miR-205-3p, hsa-miR-6130, hsa-miR-6131, hsa-miR-6856-5p, hsa-miR-629-5p, hsa-miR-6857-5p, hsa-miR-454-5p, hsa-miR-6134, hsa-miR-6859-5p, hsa-miR-4668-5p, hsa-miR-4472, hsa-miR-4514, hsa-miR-4493, hsa-miR-6804-5p, hsa-miR-3175, hsa-miR-3918, hsa-miR-6742-5p, hsa-miR-377-5p, hsa-miR-6815-5p,
hsa-miR-34b-5p, hsa-miR-5001-5p, hsa-miR-1255a, hsa-miR-361-5p, hsa-miR-26a-5p, hsa-miR-301a-5p, hsa-miR-770-5p, hsa-miR-3909, hsa-miR-19b-3p, hsa-miR-6883-5p, hsa-miR-4796-3p, hsa-miR-34a-5p, hsa-miR-519a-3p, hsa-miR-30a-5p, hsa-miR-373-3p, hsa-miR-6887-5p, hsa-miR-27a-3p, hsa-miR-6795-5p, hsa-miR-935, hsa-miR-92b-5p, hsa-miR-92a-3p, hsa-miR-548t-5p, hsa-miR-3679-3p, hsa-miR-1255b-5p, hsa-miR-615-3p,
hsa-miR-6129, hsa-miR-29c-3p, hsa-miR-222-3p, hsa-miR-32-5p, hsa-miR-6715b-3p, hsa-miR-617, hsa-miR-4745-5p, hsa-miR-484, hsa-miR-5011-5p, hsa-miR-6126, hsa-miR-4644, hsa-miR-4665-5p, hsa-miR-1915-3p, hsa-miR-6776-5p, hsa-miR-4271, hsa-miR-765, hsa-miR-4314, hsa-miR-8085, hsa-miR-646, hsa-miR-556-3p, hsa-miR-8055, hsa-miR-4645-5p, hsa-miR-98-5p, hsa-miR-548aw, hsa-miR-29a-3p,
hsa-miR-6797-3p, hsa-miR-376a-2-5p, hsa-miR-10a-5p, hsa-miR-545-5p, hsa-miR-6836-3p, hsa-miR-5681a, hsa-miR-129-5p, hsa-miR-6808-5p, hsa-miR-6076, hsa-miR-3666, hsa-miR-4477b, hsa-miR-149-5p, hsa-miR-6782-3p, hsa-miR-3185, hsa-miR-6715b-5p, hsa-let-7f-5p, hsa-miR-5585-5p, hsa-miR-25-3p, hsa-miR-4269, hsa-miR-4700-5p, hsa-miR-9500, hsa-miR-4510, hsa-miR-5706, hsa-miR-3146, hsa-miR-182-5p,
hsa-miR-92a-2-5p, hsa-miR-3652, hsa-miR-17-5p, hsa-miR-20b-5p, hsa-miR-4756-5p, hsa-miR-6756-3p, hsa-let-7c-5p, hsa-miR-4791, hsa-miR-181b-5p, hsa-miR-4311, hsa-miR-6721-5p, hsa-miR-421, hsa-miR-626, hsa-miR-128-3p, hsa-miR-3202, hsa-miR-328-5p, hsa-miR-6127, hsa-miR-3689d, hsa-miR-4492, hsa-miR-377-3p, hsa-miR-4717-3p, hsa-miR-3158-3p, hsa-miR-519c-3p, hsa-miR-6870-5p, hsa-miR-4325,
hsa-miR-6798-5p, hsa-miR-3187-3p, hsa-miR-6780b-5p, hsa-miR-4506, hsa-miR-6829-3p, hsa-miR-21-5p, hsa-miR-1296-5p, hsa-miR-4640-5p, hsa-miR-6505-3p, hsa-miR-3663-5p, hsa-miR-4685-5p, hsa-miR-33b-5p, hsa-miR-23a-3p, hsa-miR-4723-5p, hsa-miR-5187-3p, hsa-miR-6828-3p, hsa-miR-569, hsa-miR-548aj-5p, hsa-miR-10b-5p, hsa-miR-4795-3p, hsa-miR-7-5p, hsa-miR-6870-3p, hsa-miR-26b-5p, hsa-miR-1321, hsa-miR-4763-3p,
hsa-miR-6861-5p, hsa-miR-130a-3p, hsa-miR-3928-3p, hsa-miR-3613-3p, hsa-miR-630, hsa-miR-541-5p, hsa-miR-346, hsa-miR-3135b, hsa-miR-23c, hsa-miR-4680-3p, hsa-miR-6794-3p, hsa-miR-193b-3p, hsa-miR-3155b, hsa-miR-190a-3p, hsa-miR-4446-5p, hsa-miR-6783-5p, hsa-miR-766-5p, hsa-miR-766-3p, hsa-miR-3649, hsa-miR-192-5p, hsa-miR-1-5p, hsa-miR-6852-3p, hsa-miR-4725-5p, hsa-miR-875-5p, hsa-miR-5585-3p,
hsa-miR-148a-3p, hsa-miR-96-5p, hsa-miR-181d-5p, hsa-miR-3606-3p, hsa-miR-20a-5p, hsa-miR-185-5p, hsa-miR-449c-5p, hsa-miR-548an, hsa-miR-106b-5p, hsa-miR-19a-3p, hsa-miR-6778-3p, hsa-miR-6888-5p, hsa-miR-548az-5p, hsa-miR-7854-3p, hsa-miR-5196-5p, hsa-miR-6853-3p, hsa-miR-1277-5p, hsa-miR-6760-5p, hsa-miR-3155a, hsa-miR-124-3p, hsa-miR-130a-5p, hsa-miR-6865-5p, hsa-miR-6826-3p, hsa-miR-345-5p, hsa-miR-1249-3p,
hsa-miR-940, hsa-miR-7703, hsa-miR-6876-5p, hsa-miR-4294, hsa-miR-186-5p, hsa-miR-3925-5p, hsa-miR-4782-5p, hsa-miR-106a-5p, hsa-miR-1264, hsa-miR-526b-3p, hsa-miR-2054, hsa-miR-6801-5p, hsa-miR-1910-3p, hsa-miR-4306, hsa-miR-155-3p, hsa-miR-4450, hsa-miR-3144-3p, hsa-miR-371a-5p, hsa-miR-3942-3p, hsa-miR-519b-3p, hsa-miR-3151-5p, hsa-miR-1207-5p, hsa-miR-3915, hsa-miR-302b-5p, hsa-miR-513c-3p,
hsa-miR-449b-5p, hsa-miR-4729, hsa-miR-183-5p, hsa-miR-4529-5p, hsa-miR-4739, hsa-miR-4533, hsa-miR-6715a-3p, hsa-miR-301b-5p, hsa-miR-335-5p, hsa-miR-3916, hsa-miR-302d-5p, hsa-miR-5187-5p, hsa-miR-5003-3p, hsa-miR-1238-3p, hsa-miR-4430, hsa-miR-4716-3p, hsa-miR-6796-5p, hsa-miR-93-5p, hsa-miR-513a-3p, hsa-miR-4427, hsa-miR-4524a-3p, hsa-miR-92b-3p, hsa-miR-33a-5p, hsa-miR-4720-3p, hsa-miR-670-3p,
hsa-miR-652-3p, hsa-miR-4446-3p, hsa-miR-16-5p, hsa-miR-7154-3p, hsa-miR-4290, hsa-miR-586, hsa-miR-1827, hsa-miR-521, hsa-miR-301b-3p, hsa-miR-2682-5p, hsa-miR-625-5p, hsa-miR-423-3p, hsa-miR-6876-3p, hsa-miR-6895-5p, hsa-miR-146a-5p, hsa-miR-130b-3p, hsa-miR-2392, hsa-miR-1279, hsa-miR-1275, hsa-miR-379-3p, hsa-miR-548g-5p, hsa-miR-8485, hsa-miR-520d-5p, hsa-miR-548au-3p, hsa-miR-5587-5p,
hsa-miR-1911-3p, hsa-miR-1270, hsa-miR-4498, hsa-miR-769-5p, hsa-miR-411-3p, hsa-miR-6851-5p, hsa-miR-524-5p, hsa-miR-548ah-5p, hsa-miR-4317, hsa-miR-3672, hsa-miR-6837-3p, hsa-miR-889-3p, hsa-miR-15a-3p, hsa-miR-5698, hsa-miR-6758-5p, hsa-miR-18a-3p, hsa-miR-126-5p, hsa-miR-4726-5p, hsa-miR-449a, hsa-miR-3152-5p, hsa-miR-6864-3p, hsa-miR-621, hsa-miR-6071, hsa-miR-620, hsa-miR-6799-5p,
hsa-miR-9-5p, hsa-miR-3201, hsa-miR-4295, hsa-miR-3157-5p, hsa-miR-4673, hsa-miR-7109-5p, hsa-miR-561-3p, hsa-miR-3667-5p, hsa-miR-6785-5p, hsa-miR-7111-5p, hsa-miR-363-3p, hsa-miR-196a-5p, hsa-miR-4764-3p, hsa-miR-504-5p, hsa-miR-4687-5p, hsa-miR-6726-3p, hsa-let-7a-5p, hsa-miR-4428, hsa-let-7b-5p, hsa-miR-1252-5p, hsa-miR-6077, hsa-miR-6837-5p, hsa-miR-4447, hsa-miR-215-5p, hsa-miR-5010-5p,
hsa-miR-548x-5p, hsa-miR-3127-3p, hsa-miR-152-3p, hsa-miR-1468-3p, hsa-miR-6793-5p, hsa-miR-4525, hsa-miR-148b-3p, hsa-miR-6815-3p, hsa-miR-203a-3p, hsa-miR-6791-3p, hsa-miR-6133, hsa-miR-3140-3p, hsa-miR-6797-5p, hsa-miR-7113-5p, hsa-miR-320a-3p, hsa-miR-218-5p, hsa-miR-4728-5p, hsa-miR-30d-5p

microRNA set: nuclear-transcribed mRNA poly(A) tail shortening (GO:0000289)
